Oryza sativa Japonica Group: curated Gene Ontology annotations (part 8 of 13)
Source: UniProt-GOA
Evidence codes: EXP inferred from experiment; IC inferred by curator; IDA direct assay; IEP expression pattern; IGC genomic context; IGI genetic interaction; IMP mutant phenotype; IPI physical interaction; ISO sequence orthology; ISS sequence or structural similarity; NAS non-traceable author statement; RCA reviewed computational analysis; TAS traceable author statement

nucleus (cellular component, GO:0005634)
- Os08g0471401: located in, IC PMID:16896230
- IRO3 (Protein IRON-RELATED TRANSCRIPTION FACTOR 3): located in, EXP PMID:20699001
- ORC5: located in, ISS
- LF: located in, IDA PMID:21549224
- CDC6 (DNA replication factor CDC6): located in, ISS
- RBP-P: located in, IDA PMID:24682961; located in, IDA PMID:30190374
- ARP5 (Actin-related protein 5): located in, ISS
- RPL5B: located in, ISS
- GYRA: located in, ISS
- Os03g0797600: located in, IC PMID:16896230
- LOC_Os02g45110 (Probable N(6)-adenosine-methyltransferase MT-A70-like): located in, ISS
- HUB2 (E3 ubiquitin-protein ligase BRE1-like 2): located in, EXP PMID:26143250
- DREB2B: located in, IDA PMID:20049613
- SKIPB (SNW/SKI-interacting protein B): located in, ISS
- Os05g0103000: located in, IC PMID:16896230
- EIL2: located in, IDA PMID:25995326
- RAR1: located in, IDA PMID:18257679
- NIGT1: located in, IDA PMID:23324170
- MER3: located in, IMP PMID:22393242
- NINJA1: located in, EXP PMID:27468891
- SLRL1: located in, ISS
- G1L3: located in, ISS
- Q75KP4: located in, IC PMID:16896230
- Os01g0865600: located in, IC PMID:16896230
- MAGO1: located in, EXP PMID:24820023
- SRT1 (NAD-dependent protein deacetylase SRT1): located in, EXP PMID:17468215
- Os06g0724800: located in, IC PMID:16896230
- SNAT1: located in, ISS
- LOC_Os01g65080: located in, IC PMID:16896230
- PIL15: located in, IDA PMID:21549224
- RR3: located in, IDA PMID:22383541
- Os06g0653200: located in, IC PMID:16896230
- MOF: located in, EXP PMID:27436711
- MADS57 (MADS-box transcription factor 57): located in, EXP PMID:23463009
- MADS29: part of, IDA PMID:22408076
- NFYB10 (Nuclear transcription factor Y subunit B-10): located in, IDA PMID:26542958
- CWZF5 (Cysteine-tryptophan domain-containing zinc finger protein 5): located in, IDA PMID:28818372
- Os02g0726700: located in, IC PMID:16896230
- NFYC6: located in, IDA PMID:26542958
- JMJ705: located in, IDA PMID:24280387
- CSB (DNA excision repair protein CSB): located in, ISS
- XA21: located in, IDA PMID:22735448
- Os01g0707500: located in, IC PMID:16896230
- Os01g0797600: located in, IDA PMID:26307379; located in, IDA PMID:21831212
- ORC3: located in, ISS
- SWI3A (SWI/SNF complex subunit SWI3A homolog): located in, IDA PMID:32808364
- DRM2 (DNA (cytosine-5)-methyltransferase DRM2): located in, IDA PMID:23732981; located in, EXP PMID:22380881
- SRFP1: located in, EXP PMID:25667045
- Os04g0565900: located in, IC PMID:16896230
- Os04g0493100: located in, IC PMID:16896230
- ILI4: located in, IDA PMID:19648232
- PUB24 (U-box domain-containing protein 24): located in, EXP PMID:30920691
- ILI6: located in, IDA PMID:22363621
- TRM13: located in, IDA PMID:28369540
- NAC076: located in, ISS
- NAC022: located in, IDA PMID:26834774
- NSHB3: located in, ISS
- MOF1: located in, IDA PMID:32680975
- LOC_Os02g05330: located in, IDA PMID:23732981
- SL1: located in, IDA PMID:19207212; located in, IDA PMID:19453444
- SWI3C: located in, IDA PMID:32129897; located in, IDA PMID:32808364
- WRKY24: located in, IDA PMID:19199048
- BZIP39: located in, IDA PMID:22084314
- Os02g0564700: located in, IC PMID:16896230
- NH5.1: located in, ISS
- RR5: located in, IDA PMID:22383541
- PAIR2: located in, EXP PMID:21119003; located in, IDA PMID:14758540
- G1L1: located in, ISS
- LOC_Os06g29400 (G patch domain-containing protein TGH homolog): located in, ISS
- NBS1: located in, ISS
- NPR3: located in, ISS
- RH3 (NRR repressor homolog 3): located in, ISS
- HDR1 (Protein HEADING DATE REPRESSOR 1): located in, EXP PMID:26954091
- ABI5: located in, IDA PMID:21055780; located in, EXP PMID:28000033; located in, EXP PMID:22071266
- UBP15: located in, EXP PMID:30796160
- WOX1: located in, IDA PMID:25697101
- LFL1: located in, IDA PMID:17913295
- TIFY10C (Protein TIFY 10c): located in, EXP PMID:23104764
- Os05g0228400: located in, IC PMID:16896230
- RSZ23: located in, ISS
- LSD1: located in, TAS PMID:15915636
- Os01g0575200: located in, IC PMID:16896230
- PYL5: located in, IDA PMID:22071266; located in, IDA PMID:26362328; located in, EXP PMID:28000033
- NSHB4: located in, ISS
- ROMT-15: located in, IDA PMID:15659629
- Os05g0597000 (BHLH domain-containing protein): located in, IC PMID:16896230
- SPL11: located in, IDA PMID:18586868
- MPK5: located in, IDA PMID:25035404
- SAPK10: located in, EXP PMID:26491145
- PRP19: located in, ISS
- LIC: located in, IDA PMID:22570626; located in, EXP PMID:18953406
- CSA (Transcription factor CSA): located in, EXP PMID:20305120
- SRL2: located in, EXP PMID:26873975
- LEA14 (Late embryogenesis abundant protein 14): located in, IDA PMID:18315698
- TDR: located in, IDA PMID:23519457; located in, EXP PMID:17138695; located in, IC PMID:16896230
- RH10 (DEAD-box ATP-dependent RNA helicase 10): located in, ISS
- PAIR3: located in, IDA PMID:21119003
- YAB1: located in, IDA PMID:15604733
- RLI1: located in, IDA PMID:33316467
- MYB3R-2: located in, IDA PMID:17293435
- Os11g0523700: located in, IC PMID:16896230
- Os03g0811400: located in, IC PMID:16896230
- MAGO2: located in, IDA PMID:24820023
- RISBZ5 (bZIP transcription factor RISBZ5): located in, EXP PMID:22189955
- OSH1: located in, IDA PMID:29915329; located in, IMP PMID:8104574
- GA2OX6: located in, IDA PMID:20171575
- G1L4: located in, ISS
- CRL1: located in, IMP PMID:15960615
- ORC6 (Origin of replication complex subunit 6): located in, ISS
- LO9-177: located in, IDA PMID:27879391
- ADA2 (Transcriptional adapter ADA2): located in, IDA PMID:28487409
- eIF4E: located in, ISS
- LOC_Os01g64820: located in, IDA PMID:9491803
- Os02g0433600: located in, IC PMID:16896230
- BHLH148: located in, IC PMID:16896230
- AHP2: located in, IDA PMID:24578505; located in, EXP PMID:22383541
- Os06g0275600: located in, IC PMID:16896230
- RR4 (Two-component response regulator ORR4): located in, IDA PMID:22383541
- AP2-5: located in, IDA PMID:22408071
- RH1 (NRR repressor homolog 1): located in, ISS
- GHD7: located in, IDA PMID:18454147
- HD3B: located in, IDA PMID:22888152
- Os01g0218100: located in, IC PMID:16896230
- SAPK7: located in, IDA
- DEP1: located in, IDA PMID:19305410
- BZIP50: located in, EXP PMID:22199238; located in, EXP PMID:22050533; located in, IDA PMID:22050533
- ARP4: located in, ISS
- PCF1 (Transcription factor PCF1): located in, EXP PMID:24170127
- NAC45: located in, IDA PMID:19135985
- Os03g0639300: located in, IC PMID:16896230
- CWZF3 (Cysteine-tryptophan domain-containing zinc finger protein 3): located in, IDA PMID:28818372
- BZR1: located in, IDA PMID:17699623; located in, EXP PMID:30920691
- Os08g0483900: located in, IC PMID:16896230
- EAT1: located in, IDA PMID:23385589; located in, EXP PMID:23519457; located in, IC PMID:16896230
- BCL2: located in, IDA PMID:34360554; located in, IC PMID:16896230
- GID2: located in, IDA PMID:14756772
- Os07g0676600: located in, IC PMID:16896230
- RPL11: located in, ISS
- G1L8: located in, ISS
- RH2 (NRR repressor homolog 2): located in, ISS
- TPR2: located in, EXP PMID:22136599; located in, EXP PMID:22020753
- Os01g0915600: located in, IC PMID:16896230
- MYC2: located in, IC PMID:16896230
- CRC1: located in, IDA PMID:23943860
- SKP1 (SKP1-like protein 1): located in, EXP PMID:27436711
- SPX5: located in, EXP PMID:24368504
- WRKY5: located in, IDA PMID:31505875
- Os03g0759700: located in, IC PMID:16896230
- RR22: located in, IDA PMID:22383541
- PYL9: located in, IDA PMID:26362328
- HUB1 (E3 ubiquitin-protein ligase BRE1-like 1): located in, EXP PMID:26143250
- KIN17 (KIN17-like protein): located in, ISS
- PP2C68 (Probable protein phosphatase 2C 68): located in, EXP PMID:25886365; located in, EXP PMID:23086454
- EHD3: located in, IDA PMID:21284756; located in, EXP PMID:24420930
- Os11g0601700: located in, IC PMID:16896230
- Os12g0589000: located in, IC PMID:16896230
- NAC20: located in, IDA PMID:32989010
- LOC_Os04g37660: located in, EXP PMID:35779169
- BZIP12: located in, IDA PMID:20039193
- Y14A: located in, EXP PMID:24820023
- CKI1: located in, IDA PMID:14535884
- RAD: located in, IDA PMID:15792960
- Os02g0691500: located in, IC PMID:16896230
- NH5.2: located in, ISS
- SGT1: located in, IDA PMID:18257679
- Os02g0116600: located in, IC PMID:16896230
- SAPK8: located in, IDA PMID:26491145
- DMC1A: located in, IDA PMID:26960731
- RR33 (Two-component response regulator ORR33): located in, IDA PMID:22383541
- ASR5: located in, IDA PMID:18210155; located in, IDA PMID:22676236
- Os09g0474100: located in, IC PMID:16896230
- SAPK4: part of, IDA PMID:18442365
- DREB2C (Dehydration-responsive element-binding protein 2C): located in, IDA PMID:20049613
- SLC1: located in, EXP PMID:31701152
- BZIP46: located in, IDA PMID:22301130; located in, EXP PMID:27468891; located in, EXP PMID:20576316
- RR23 (Two-component response regulator ORR23): located in, IDA PMID:22383541
- PCF2: located in, IDA PMID:24170127
- SLC2: located in, EXP PMID:31701152
- NFYC2: located in, IDA PMID:26542958
- RINO1 (Inositol-3-phosphate synthase 1): located in, ISS
- NINJA4 (Ninja-family protein 4): located in, EXP PMID:25617318
- RPA2A (Replication protein A 32 kDa subunit A): located in, IDA PMID:11470540
- RL9: located in, IDA PMID:18594992
- RH17 (DEAD-box ATP-dependent RNA helicase 17): located in, EXP PMID:25447922
- BHLH094: located in, EXP PMID:23715469; located in, IC PMID:16896230
- Os03g0188400: located in, IC PMID:16896230
- NSHB2: located in, ISS
- BCL1: located in, IDA PMID:34360554
- TRX1: located in, EXP PMID:24420930
- Os05g0337200: located in, IC PMID:16896230
- Q69WX7: located in, IC PMID:16896230
- MSH5: located in, EXP PMID:23220939
- GRF4: located in, IDA PMID:27250747; located in, EXP PMID:26187814; located in, EXP PMID:27107174
- WRKY51: located in, EXP PMID:16623886
- LOL5: located in, IDA PMID:17404758
- CDKA-2: located in, ISS
- MYB30 (Transcription factor MYB30): located in, EXP PMID:28062835
- GW6A (Acetyl transferase GW6a): located in, EXP PMID:25535376
- Os02g0548100: located in, IC PMID:16896230
- TIFY11A (Protein TIFY 11a): located in, EXP PMID:19618278; located in, EXP PMID:28062835
- OSK4 (Serine/threonine protein kinase OSK4): located in, EXP PMID:26954091
- ILI5: located in, IDA PMID:27879391; located in, IDA PMID:23136524
- OSK1 (Serine/threonine protein kinase OSK1): located in, ISS
- RBP-L: located in, IDA PMID:30659066
- EIL1A: located in, IDA PMID:25995326
- RFT1: located in, EXP PMID:28254780
- HDAC2 (Histone deacetylase 2): located in, ISS
- SKP20 (SKP1-like protein 20): located in, ISS
- NAC54 (NAC domain-containing protein 54): located in, EXP PMID:31911455
- ELF3-2 (ELF3-like protein 2): located in, ISS
- DIS1: located in, IDA PMID:21719639
- PHR1 (Protein PHOSPHATE STARVATION RESPONSE 1): located in, EXP PMID:18263782
- PTD: located in, IDA PMID:30589140; located in, IDA PMID:31266799
- UDT1: located in, IDA PMID:16141453
- IRO2: located in, EXP PMID:31574173
- PIL13: located in, IDA PMID:21549224; located in, IDA PMID:22984180
- Os01g0230200: located in, IC PMID:16896230
- MYB2: located in, IDA PMID:22301384
- AM1: located in, IDA PMID:21221128
- TIP2: located in, IC PMID:16896230
- G1: located in, IDA PMID:19901325; located in, IDA PMID:20227044
- ABI4 (Ethylene-responsive transcription factor ABI4): located in, IDA PMID:20049613
- HDAC3 (Histone deacetylase 3): located in, ISS
- BC1: located in, IDA PMID:27879391
- MYBS3: located in, IDA PMID:20130099
- HD5: located in, IDA PMID:26542958; located in, EXP PMID:20566706
- PAA1 (Proteasome subunit alpha type-6): located in, RCA PMID:12137958
- UGT88C3: located in, IDA PMID:38475543
- WRKY62: located in, IDA PMID:19825552; located in, IDA PMID:22735448
- ZEP1: located in, IDA PMID:20154151; located in, EXP PMID:22393242
- PP2C53: located in, IDA PMID:26491145; located in, IDA PMID:26362328
- G1L5: located in, ISS
- GIF1: located in, IDA PMID:29051769
- ARGOS: located in, IDA PMID:19161943
- SKP5 (SKP1-like protein 5): located in, ISS
- DBB1 (DNA damage-binding protein 1): located in, IDA PMID:12711392
- WRKY28: located in, IDA PMID:23462973
- SPX2: located in, IDA PMID:19566645; located in, EXP PMID:25271318
- DDB2 (DNA damage-binding protein 2): located in, ISS
- ROS1A: located in, ISS
- Os08g0524800: located in, IC PMID:16896230
- LEA17: part of, IDA PMID:23024799
- Os01g0196300: located in, IC PMID:16896230
- MPH1 (Myb family transcription factor MPH1): located in, EXP PMID:28969789; located in, EXP PMID:28708834
- Os04g0618600: located in, IC PMID:16896230
- RSS3: located in, EXP PMID:23715469
- PYL10: located in, IDA PMID:26491145; located in, IDA PMID:26362328
- NFYC4: located in, IDA PMID:26542958
- G1L9: located in, ISS
- ARP7: located in, ISS
- MYBS1: located in, IDA PMID:22773748
- PRR37: located in, IDA PMID:25378698
- DLT: located in, IDA PMID:22685166
- SUV3: located in, ISS
- CWZF7: located in, IDA PMID:28818372
- KIN4A: located in, IDA PMID:20444225; located in, EXP PMID:21325138
- SPIN1: located in, IDA PMID:18586868
- MOC1: located in, IDA PMID:12687001
- EZ1: located in, EXP PMID:12815033
- WOX11: located in, IDA PMID:26307379; located in, EXP PMID:19258439
- GAP1: located in, ISS
- BZIP23: located in, IDA PMID:18931143
- D14L: located in, IDA PMID:26680197
- LA1: located in, IDA PMID:17468779
- ORC1: located in, IDA PMID:15939553
- NAC048: located in, IDA PMID:20632034; located in, EXP PMID:17587305; located in, EXP PMID:18273684
- CBT: located in, IDA PMID:16192280
- JMJ703: located in, IDA PMID:23357881
- CCA1 (Protein CCA1): located in, EXP PMID:35512208
- LOC_Os02g56130: located in, IDA PMID:11851910; located in, ISS
- G1L7: located in, ISS
- NAC26: located in, IDA PMID:27872632; located in, IDA PMID:32989010
- EIF4A3B: located in, EXP PMID:27071313
- FCA: located in, IDA PMID:19561057
- RSZ21A (Serine/arginine-rich splicing factor RSZ21A): located in, ISS
- CKX9 (Cytokinin dehydrogenase 9): located in, EXP PMID:31235564
- HAZ1: located in, IDA PMID:21951842
- LOC_Os04g38630: located in, ISS
- Os09g0410700: located in, IC PMID:16896230
- Os05g0163900: located in, IC PMID:16896230
- Os12g0111400: located in, IC PMID:16896230
- SMOS1: located in, EXP PMID:24486766; located in, EXP PMID:28100707
- EIF4A3A: located in, EXP PMID:27071313
- RPL5A: located in, ISS
- G1L2: located in, ISS
- IPI1: located in, IDA PMID:28298520
- GID1: located in, IC PMID:16193045
- APG: located in, IDA PMID:22363621
- LOC_Os07g44430: located in, ISS
- SPX1: located in, IDA PMID:19566645; located in, EXP PMID:25271318
- GF14F: located in, ISS PMID:11274449
- HD1: located in, EXP PMID:26537047
- SLRL2: located in, ISS
- Os09g0475400: located in, IC PMID:16896230
- RR29: located in, IDA PMID:22383541
- LOC_Os05g50640: located in, IDA PMID:23067104
- Os03g0725800: located in, IC PMID:16896230
- CCAMK: located in, EXP PMID:22869603
- NAC071: located in, IDA PMID:20632034
- NPR1: located in, IDA PMID:17309686
- OSK3 (Serine/threonine protein kinase OSK3): located in, ISS
- AIP2: located in, IDA PMID:21467577
- Os08g0138500: located in, IC PMID:16896230
- IDEF1: located in, IDA PMID:18025467
- RISBZ1: located in, IDA PMID:19473328
- KTI12: located in, ISS
- D14: located in, EXP PMID:24616269; located in, EXP PMID:24131983
- ORC2 (Origin of replication complex subunit 2): located in, EXP PMID:15939553
- Y14B: located in, EXP PMID:24820023
- ORC4: located in, ISS
- Os02g0315600: located in, IC PMID:16896230
- SCL7 (SCARECROW-LIKE protein 7): located in, ISS
- HAL3: located in, EXP PMID:26537047
- NUG2 (Nuclear/nucleolar GTPase 2): located in, EXP PMID:21205822
- SHOC1: located in, IDA PMID:31266799; located in, IDA PMID:30589140
- HD16: located in, IDA PMID:20400938
- MRE11: located in, ISS
- CYCLOPS: located in, ISS
- HDAC1 (Histone deacetylase 1): located in, ISS
- Os08g0477900: located in, IC PMID:16896230
- SKIPA: located in, IDA PMID:19339499
- BHLH3: located in, IDA PMID:22437844; located in, IC PMID:16896230
- Os08g0490000: located in, IC PMID:16896230
- AIP1: located in, IDA PMID:21467577
- DMC1B: located in, IDA PMID:26960731
- BHLH156: located in, EXP PMID:31574173; located in, IC PMID:16896230
- SHI1: located in, IDA PMID:30914468
- GSK2: located in, IDA PMID:22685166
- RR2: located in, IDA PMID:22383541
- Os05g0585900: located in, IC PMID:16896230
- NAC002: located in, EXP PMID:16924117
- Os02g0257500: located in, IC PMID:16896230
- HEI10: located in, EXP PMID:22792078
- RR10 (Two-component response regulator ORR10): located in, IDA PMID:22383541
- GA2OX5: located in, IDA PMID:24475234
- NPR5: located in, ISS
- Os02g0178700: located in, IC PMID:16896230
- EHD2: located in, IDA PMID:18725639; located in, IDA PMID:18774969; located in, IDA PMID:24280027
- TTA: located in, IMP PMID:30194869
- API5: located in, IDA PMID:21467577
- NRR: located in, IDA PMID:16115061
- PAIR1: located in, IDA PMID:15031413; located in, IMP PMID:15031413
- G1L6: located in, IDA PMID:29057928; located in, EXP PMID:26486996; located in, EXP PMID:22203474
- BHLH062: located in, EXP PMID:25617318; located in, IC PMID:16896230
- BHLH6: located in, IDA PMID:33128314; located in, IDA PMID:22456953; located in, IC PMID:16896230
- DREB2A: located in, IDA PMID:20049613
- SPX3: located in, EXP PMID:24368504
- LFR: located in, IDA PMID:32808364
- BHLH133: located in, EXP PMID:22755510; located in, IC PMID:16896230
- Os09g0468700: located in, IC PMID:16896230
- D3: located in, IDA PMID:24616269
- Os03g0338400: located in, IC PMID:16896230
- PHR2: located in, EXP PMID:18263782; located in, EXP PMID:24692424
- LOC_Os01g09620: located in, IDA PMID:16778011
- WRKY71: located in, IDA PMID:18175928; located in, IDA PMID:16919842; located in, IDA PMID:15047897
- MADS8 (MADS-box transcription factor 8): located in, IDA PMID:19561057
- CGA1: located in, ISS
- OFP8: located in, IDA PMID:27332964
- LAX2: located in, IDA PMID:21963665
- AHP1: located in, IDA PMID:24578505; located in, EXP PMID:22383541
- Os08g0543700: located in, IC PMID:16896230
- SLR1 (DELLA protein SLR1): part of, IDA PMID:10713441; located in, EXP PMID:24131983
- NAC58 (NAC domain-containing protein 58): located in, EXP PMID:24028154; located in, EXP PMID:24399239
- WRKY76: located in, ISS
- NAC4 (NAC domain-containing protein 4): located in, EXP PMID:29365136; located in, EXP PMID:17888111; located in, EXP PMID:25754802
- LOC_Os07g44440: located in, ISS
- DSP1: located in, IDA PMID:22218675
- D53: located in, IDA PMID:24336200; located in, IDA PMID:24336215
- PP2C51: located in, IDA PMID:26362328; located in, IDA PMID:28000033
- AP2-3: located in, IDA PMID:17144896
- PYL3: located in, IDA PMID:26362328
- ROS1C: located in, EXP PMID:21896764
- HSFC1B: part of, IDA PMID:22616023
- DOF3 (Dof zinc finger protein 3): located in, EXP PMID:19473328
- SAPK2: located in, IDA PMID:22071266; located in, IDA PMID:28000033
- NSHB5: located in, ISS
- PI4KG4: located in, IDA PMID:28254780
- PP2C06: located in, IDA PMID:26491145
- ZIP4: located in, IDA PMID:22393242
- Os08g0432800: located in, IC PMID:16896230
- Os06g0496400: located in, IC PMID:16896230
- NAC074 (NAC domain-containing protein 74): located in, EXP PMID:31733092
- RSZP21 (Serine/arginine-rich splicing factor RSZ21): located in, ISS
- Os09g0455300: located in, IC PMID:16896230
- SPX4: located in, EXP PMID:24692424
- BHLH004: located in, ISS; located in, IC PMID:16896230
- ARP6 (Actin-related protein 6): located in, ISS
- CHR719 (Probable ATP-dependent DNA helicase CHR719): located in, IDA PMID:32808364
- STAR3: located in, IDA PMID:19880795
- PRR1 (Two-component response regulator-like PRR1): located in, IDA PMID:21549224
- BHLH089: located in, IC PMID:16896230
- Os12g0597800: located in, IC PMID:16896230
- PP2C30: located in, IDA PMID:22071266; located in, IDA PMID:26362328
- SPL14: located in, IDA PMID:20495564; located in, IDA PMID:20495565; located in, IDA PMID:24170127
- DJA6: located in, EXP PMID:28220688
- DSP2: located in, IDA PMID:22514699
- NPR2 (BTB/POZ domain and ankyrin repeat-containing protein NPR2): located in, ISS
- NSHB1: located in, ISS

perinuclear endoplasmic reticulum membrane (cellular component, GO:1990578)
- XA21: located in, IDA PMID:22735448

peroxisomal membrane (cellular component, GO:0005778)
- APX4 (Probable L-ascorbate peroxidase 4, peroxisomal): located in, ISS

peroxisome (cellular component, GO:0005777)
- BADH2: located in, ISS
- ACBP6 (Acyl-CoA-binding domain-containing protein 6): located in, EXP PMID:24738983
- PAO3: located in, IDA PMID:21796433
- GLO5: located in, ISS
- BADH1: located in, IDA PMID:19850038
- GLO3: located in, ISS
- CATC: located in, IDA PMID:26900141
- PAO4: located in, IDA PMID:21796433
- MFP: located in, NAS PMID:11706039
- GLO4: located in, ISS
- CBP31: located in, ISS PMID:7972496
- OPR7: located in, IDA PMID:17938955
- CATB: located in, IDA PMID:26900141
- GLO1: located in, IDA PMID:17174956
- GLO2: located in, ISS
- PAO5: located in, IDA PMID:21796433

phragmoplast (cellular component, GO:0009524)
- KIN12A (Kinesin-like protein KIN-12A): located in, IDA PMID:10898978; located in, IDA PMID:19106179

plant-type cell wall (cellular component, GO:0009505)
- CDT4: located in, ISS
- CDT2: located in, ISS
- CDT1: located in, IDA PMID:19017626
- CDT5: located in, ISS

plant-type vacuole (cellular component, GO:0000325)
- VPS9A: located in, IDA PMID:24488962
- MTP1 (Metal tolerance protein 1): part of, IDA PMID:23070916
- GPA3: located in, IDA PMID:24488962

plant-type vacuole membrane (cellular component, GO:0009705)
- OsCLC-1 (Chloride channel protein): part of, IDA PMID:16249326
- ABCB25: located in, IDA PMID:22035218
- TPKB: located in, IDA PMID:21224427
- TPKA: located in, IDA PMID:21224427
- RAB5A: located in, IDA PMID:21825104
- OsCLC-2 (Chloride channel protein): part of, IDA PMID:16249326
- SUT2 (Sucrose transport protein SUT2): part of, IDA PMID:21771914
- BIP1: located in, IDA PMID:23482856

plasma membrane (cellular component, GO:0005886)
- CPK18: located in, IDA PMID:21595879
- PIN1B: located in, ISS
- SWEET7A (Bidirectional sugar transporter SWEET7a): located in, ISS; located in, ISS PMID:21107422
- SWEET14: located in, ISS PMID:21107422
- NIP2-2 (Aquaporin NIP2-2): located in, EXP PMID:18515498
- NPR4 (Ankyrin repeat-containing protein NPR4): located in, ISS
- HAP2A: located in, ISS
- SWEET2A (Bidirectional sugar transporter SWEET2a): located in, ISS; located in, ISS PMID:21107422
- DHHC9: located in, EXP PMID:38180963
- FLOT3 (Flotillin-like protein 3): located in, ISS
- RTFL2 (Small polypeptide ROTUNDIFOLIA LIKE 2): located in, ISS
- CDT4: located in, ISS
- MUB2 (Membrane-anchored ubiquitin-fold protein 2): located in, ISS
- HIR1 (Hypersensitive-induced response protein 1): located in, EXP PMID:19712067
- LYP6 (LysM domain-containing GPI-anchored protein LYP6): located in, EXP PMID:22872757; located in, EXP PMID:25335639
- NRT2.3: located in, IDA PMID:23093362
- XA21: located in, IDA PMID:22735448
- AMT2-1: located in, TAS PMID:12610225
- SWEET11: located in, IDA PMID:20852017; located in, EXP PMID:21107422
- SWEET5: located in, IDA PMID:24709840; located in, ISS PMID:21107422
- RGG1 (Guanine nucleotide-binding protein subunit gamma 1): located in, IDA PMID:15078334
- BIP103 (Proton pump-interactor BIP103): located in, ISS
- LYP4 (LysM domain-containing GPI-anchored protein LYP4): located in, EXP PMID:22872757; located in, EXP PMID:25335639
- GPA1: located in, IDA PMID:15078334
- RLCK185: located in, IDA PMID:23498959
- MUB1 (Membrane-anchored ubiquitin-fold protein 1): located in, ISS
- SWEET16 (Bidirectional sugar transporter SWEET16): located in, ISS; located in, ISS PMID:21107422
- SWEET3B (Bidirectional sugar transporter SWEET3b): located in, ISS; located in, ISS PMID:21107422
- ACA5: located in, IDA PMID:24128296
- PIN3A: located in, EXP PMID:22882529
- PIN9: located in, ISS
- CERK1: located in, IDA PMID:23498959; located in, EXP PMID:24964058; located in, EXP PMID:25335639
- REL2 (Protein ROLLING AND ERECT LEAF 2): located in, EXP PMID:27473144
- REM4.1: located in, IDA PMID:27424498
- COPT2: located in, IDA PMID:20852017; located in, ISS PMID:21107422
- LSI3 (Silicon efflux transporter LSI3): located in, EXP PMID:26283388
- PIN3B: located in, ISS
- PIN1A: located in, ISS
- DEP1: located in, IDA PMID:30441812
- DUR3: located in, IDA PMID:22010949
- STRK1: located in, IDA PMID:29581216; located in, EXP PMID:38180963
- ZIP5: located in, IDA PMID:20419467
- SWEET15 (Bidirectional sugar transporter SWEET15): located in, ISS; located in, ISS PMID:21107422
- FAAH: located in, ISS
- ZIP8: located in, IDA PMID:20496122
- NRAT1: located in, IDA PMID:20937890
- RTFL1 (Small polypeptide ROTUNDIFOLIA LIKE 1): located in, ISS
- CATA: located in, IDA PMID:29581216
- RACK1A: located in, IDA PMID:18723578
- ADL1: located in, ISS
- IRT2: located in, IDA PMID:16412081
- HAP2B: located in, ISS
- HMA5 (Copper-transporting ATPase HMA5): located in, EXP PMID:24064929
- LOC_Os10g25810: located in, ISS
- HKT1;5: located in, IDA PMID:28488420
- SERL2 (LRR receptor kinase SERL2): located in, EXP PMID:25711711
- SWEET7E (Putative bidirectional sugar transporter SWEET7e): located in, ISS; located in, ISS PMID:21107422
- SYP132 (Syntaxin-132): located in, EXP PMID:30617050
- RCN1: located in, IDA PMID:25041515
- RTFL3: located in, ISS
- CATC: located in, IDA PMID:29581216
- HMA9 (Cation-transporting ATPase HMA5): located in, EXP PMID:17827266
- RAB5A: located in, IDA PMID:21825104
- PIN5B: located in, ISS
- ZIP4: located in, IDA PMID:16263903
- LOC_Os04g48750 (Polyprenal reductase 1): located in, ISS
- PTD: located in, EXP PMID:30589140
- WSS1: located in, IDA PMID:35693165
- YCHF1: located in, EXP PMID:23550829; located in, EXP PMID:20876569
- UBP5 (Inactive ubiquitin-specific protease 5): located in, EXP PMID:30603810
- COPT1: located in, IDA PMID:20852017; located in, ISS PMID:21107422
- SWEET3A (Bidirectional sugar transporter SWEET3a): located in, ISS; located in, ISS PMID:21107422
- SCAMP1: located in, IDA PMID:17209124
- TUD1: located in, IDA PMID:23526892
- PIN8: located in, ISS
- ABCG43: located in, IDA PMID:35640876
- PIN1C: located in, ISS
- IRT1: located in, IDA PMID:16412081
- BSK3: located in, IDA PMID:26697897
- SWEET12 (Bidirectional sugar transporter SWEET12): located in, ISS; located in, ISS PMID:21107422
- SIT1: located in, IDA PMID:24907341
- SWEET7B (Bidirectional sugar transporter SWEET7b): located in, ISS; located in, ISS PMID:21107422
- HAK2 (Probable potassium transporter 2): located in, TAS PMID:21084222
- FTIP7: located in, IDA PMID:29915329
- MUB3 (Membrane-anchored ubiquitin-fold protein 3): located in, ISS
- SIT2: located in, ISS PMID:24907341
- HKT2;1: located in, IDA PMID:17541409
- GAP1: located in, EXP PMID:23550829; located in, EXP PMID:20876569
- SWEET1A (Bidirectional sugar transporter SWEET1a): located in, ISS; located in, ISS PMID:21107422
- SWEET2B (Bidirectional sugar transporter SWEET2b): located in, ISS; located in, ISS PMID:21107422
- LA1: located in, IDA PMID:17468779
- COLD1: located in, IDA PMID:25728666
- PMEI12: part of, IDA PMID:26874295
- MUB4 (Membrane-anchored ubiquitin-fold protein 4): located in, ISS
- SWEET1B (Bidirectional sugar transporter SWEET1b): located in, IDA PMID:38183427
- SWEET4 (Bidirectional sugar transporter SWEET4): located in, ISS; located in, ISS PMID:21107422
- LRR1: located in, EXP PMID:19712067
- EL5.1: located in, IDA PMID:17559513
- BAK1: located in, IDA PMID:19754838
- PIN5C: located in, ISS
- CDT2: located in, ISS
- SWEET13 (Bidirectional sugar transporter SWEET13): located in, ISS; located in, ISS PMID:21107422
- CCAMK: located in, EXP PMID:22869603
- CDT1: located in, IDA PMID:19017626
- TPR1: located in, IDA PMID:30610168
- EPAD1: located in, IDA PMID:33093144
- CR4: located in, ISS
- RGB1: located in, IDA PMID:22429805
- SYP111 (Syntaxin-111): located in, EXP PMID:30617050
- LECRKS7: located in, IDA PMID:31833176; located in, EXP PMID:32284546
- SHOC1: located in, EXP PMID:30589140
- PIN5A: located in, ISS
- RAC6 (Rac-like GTP-binding protein 6): part of, IDA PMID:16531052
- BIP131 (Proton pump-interactor BIP131): located in, ISS
- CDT5: located in, ISS
- HMA2 (Cadmium/zinc-transporting ATPase HMA2): located in, EXP PMID:22123790; located in, EXP PMID:22548273; located in, EXP PMID:23575418
- ERG1: located in, EXP PMID:23456295; located in, EXP PMID:14529272
- FLOT2 (Flotillin-like protein 2): located in, ISS
- SWEET6B (Bidirectional sugar transporter SWEET6b): located in, ISS; located in, ISS PMID:21107422
- RGG2 (Guanine nucleotide-binding protein subunit gamma 2): located in, IDA PMID:15078334
- SWEET7D (Putative bidirectional sugar transporter SWEET7d): located in, ISS; located in, ISS PMID:21107422
- MST6 (Sugar transport protein MST6): located in, EXP PMID:18506478
- HKT2;4: located in, IDA PMID:20351263; located in, IDA PMID:21610181
- FLOT1 (Flotillin-like protein 1): located in, ISS
- LOC_Os07g31140 (Polyprenal reductase 2): located in, ISS
- LSI2 (Silicon efflux transporter LSI2): located in, EXP PMID:17625566
- B'KAPPA: located in, EXP PMID:31221736
- SYP121 (Syntaxin-121): located in, EXP PMID:30617050
- CATB: located in, IDA PMID:29581216
- PIN1D: located in, ISS
- CPK7: located in, IDA PMID:15604699
- SWEET7C (Bidirectional sugar transporter SWEET7c): located in, ISS; located in, ISS PMID:21107422
- NAC074: located in, EXP PMID:31733092
- BG1: located in, IDA PMID:26283354
- CDT3: located in, IDA PMID:23888867
- HAK5: located in, IDA PMID:21084222
- SWEET6A (Bidirectional sugar transporter SWEET6a): located in, ISS; located in, ISS PMID:21107422
